TAL1 (part 1 of 4)
Homo sapiens, Harmonizome dataset ENCODE Transcription Factor Targets

T-cell acute lymphocytic leukemia 1.  (NCBI Entrez Gene Database, 6886)

Link: http://www.ncbi.nlm.nih.gov/gene/6886
Set type: transcription factor
Association: target gene-transcription factor associations by binding of transcription factor near transcription start site of gene
Measurement: transcription factor DNA-binding by ChIP-seq

Genes (10016):
HES6, C8orf44-SGK3, DYNLL1, PPP1R2, ZFC3H1, FBXO31, STAT5B, MYC, GPR35, LOC100505549, TRIM59, UGT1A6, PUS3, MIR335, ACTL6A, SCD5, MIR939, CEBPG, SH3KBP1, ANAPC11, DLX1, KNSTRN, CCDC152, CENPE, SMURF2,
PTPN4, NME2, FBXL12, IPO8, SNHG20, HNRNPA0, CSNK1G3, MIR1224, PIGN, ZNF215, HAUS1, F8, WDR45, CERCAM, CCDC171, SCPEP1, MEX3C, CHST11, NUP107, B3GALNT2, THAP8, UBN2, SMAP1, NFKBIZ, SRP19,
ESF1, ZDHHC3, ORC6, CCSER2, EEF1E1-BLOC1S5, CEACAM3, SIRT7, C10orf71, GALK1, EFCAB14, ING5, LUC7L2, TLCD5, VIPAS39, POLM, PIAS2, TMEM208, TACC1, SLC12A2, REEP6, ICA1, MIR106B, C6orf120, FAM241A, ME1,
TFG, TRAPPC3, PARP16, SLC9A8, ODAD1, RNF114, KDM5C, LAMB4, PLCB2, AGPAT4, SYNE3, TMEM39A, LOC730101, HOMER1, UCN3, GTF3C6, BFAR, FBXL9P, CCNP, GCC1, TIPARP-AS1, THOP1, CLYBL, PDIA4, DPYSL5,
MIAT, ARMC10, PANK4, MIR33B, VPS26B, EFHD2, CCNA2, NPC2, BEND3, C9orf40, E2F4, ADGRD1, PPME1, RAB1A, DNAH14, LRRK2, SLC36A1, MCRS1, SERPINB1, ING1, TAB2, HEMGN, MACF1, ORC5, CDK6,
H1-8, EPHB6, NRDC, VPS33A, ATP5PO, ADAR, MRM1, TMT1A, WDR43, CGGBP1, TMEM63C, VWA8, ALG6, TMEM167A, BRINP3, CACNG7, RPP40, NFE2L3, ARCN1, NAT9, EPC2, ATPSCKMT, MIR3661, LMBRD1, LNX2,
DUSP11, FBXL6, RAD23A, PEX13, SNX31, ZNF346, MTFR2, ZCCHC3, TRAPPC14, NCOA5, HBE1, ARTN, RANBP1, ETV4, YKT6, SLC25A36, SETDB1, LINC00596, WDR93, ZNF785, PABIR1, ZNF431, SHROOM3, GOLPH3, YIPF1,
ENGASE, APOA1, DYNC1I2, PRSS42P, PPP1R21, TP53INP1, LOC442028, SKA3, TERF2, SESN2, PKIA, MXI1, GPN2, SPATS2, IQUB, RPE, SELENOI, UBIAD1, FBXO45, CUL9, SLC4A1, VAMP5, CDC42SE2, PDLIM4, DNAJC25,
NOS3, FOXA1, AAGAB, YPEL3, ODAD4, LRRFIP2, MEIG1, H2AX, TOB1, MED9, AURKA, SNTB2, NIP7, CPA3, FNBP4, ZNF76, BCS1L, APOL1, TENT5C, THAP12, MAP3K6, PJA2, RICTOR, BMPR1A, EXOSC9,
SNX29, TSC22D4, ZNF426, OPN3, MCOLN1, AZIN2, ABHD14B, RGS10, TMEM258, MIR659, RNF43, A3GALT2, URGCP, LCORL, SNX13, DDB1, LOC100505666, BMS1P4, DNAAF9, ATP5MF-PTCD1, SCN5A, TFAP4, H3C3, ZGRF1, TMSB10,
TBL3, ZNF518A, ZCCHC12, GPD2, LTBP3, MYB, ARRB2, NT5C, MMP27, ZNF467, CTSA, GPATCH8, NIPA2, PSMD7, UBR5, SNX19, CA8, GNA12, GEN1, NOL12, DEFB132, TMEM62, GPAT4, TYMS, HYCC1,
MSLNL, VAMP2, CXCL3, CPD, RPLP2, DTD1, SNAPC5, BICD1, SRCAP, BICDL2, CDH17, ZNF321P, ZFP69B, NUP43, LINS1, CHMP4A, PDK1, SMTN, GET1, MRPL34, RPL3, DNM2, LMTK2, MAPKAP1, FOXK1,
GFI1B, MTCP1, DGKD, NEDD8-MDP1, CST9L, TWIST1, PCK2, TBL1X, LOC100506844, CYC1, TMEM256-PLSCR3, TRPC6, KIAA0319, HMGCL, SUCLG2, ANO6, RANBP2, NUMB, ZCCHC9, SELENOF, MXD4, MFSD1, ZDHHC16, SLC25A39, OXCT1,
SLC26A11, RASSF4, ESS2, REPS1, ZNF563, UGDH, AFF1, PIGH, LATS1, MIR762, TRAF5, CDK2AP1, SSNA1, SIRT5, PFN3, XPNPEP1, E2F1, BLOC1S1, THAP5, PURG, TCIRG1, DHTKD1, TPCN1, LMO4, LRCH4,
SPR, SYTL5, MATK, ARHGAP19-SLIT1, MGAT1, NRARP, GTPBP8, ZFAND5, GLI4, PGK1, SHB, MIR4767, COQ8A, PLD6, TMEM63B, EFCAB12, NATD1, SNAP47, HAPSTR1, KLHL4, ERMP1, RNF123, NUDT6, PANX2, KIF1B,
MRPL14, PIEZO1, ABHD11, NCBP3, TNFSF12-TNFSF13, GABPB1, NOP56, RIC8A, RAD1, EPM2A, SLC7A1, METTL17, ARSK, CPT1C, SNORA16B, OSTM1, ZSCAN26, DDB2, HTATIP2, GOLGB1, SNHG4, RIPK2, CRIP2, KLHL12, ZFP91,
ABO, NOC3L, TPP1, ZCCHC10, SGPL1, FBXO42, LST1, TBC1D10B, ACTRT3, POLH, PRSS45P, MIR4690, TEDC2, ERBB2, TMEM67, EBP, USP27X, PGAP4, COXFA4, CTNNAL1, SNORA71E, ATF6, EHF, ZNF768, WASHC3,
ID3, NUDT9, FERMT3, STARD7, PGGT1B, FIGNL1, MCEE, ARPC3, U2SURP, CD8A, CBX5, NUP93, PRAME, GRHPR, AFP, MRPL46, TNFSF10, FLCN, DEK, FZD9, PROSER3, NOP14-AS1, UBQLN1, MGC72080, CUL5,
EPCIP-AS1, PHLPP1, PDE4C, TTBK2, CS, CASTOR3P, FGD2, LPAR4, RASAL2, AMACR, RELCH, POLE3, TMEM210, FBXO34, SPICE1, SMIM15, FOCAD, CSTB, PACRGL, CSNK2A1, KTI12, EIF2AK1, GDPGP1, NEURL3, PSMG3,
APH1A, SLC35F5, SIK2, TMEM68, MUL1, ATP6V1D, POLR3E, NOSIP, MIR4706, DLGAP4, ABT1, GNAQ, CHD4, RPL21P28, PTRH2, RIPOR1, LOC100130880, RAP1A, OGG1, INAFM1, RAB5B, NQO1, CASP2, CISD3, ZNF496,
GCN1, SLU7, CCNT2, LOXL3, CNNM3, APIP, BAK1, STX2, SIRT2, ABL2, DENND1A, NFKBIB, SCARNA13, NLRP10, DEUP1, OTOS, CREM, NEK7, PDE3B, PARD6A, HCFC1R1, THOC1, GSTM5, METTL22, ADAMTS14,
AXIN1, HOOK2, LOC641746, MAP3K8, CLK4, TAGLN2, ZIC2, ZBED11, LOC100499484, C11orf42, CPED1, TRIM3, MCCC2, DDX47, RHOT2, KIR3DL3, ADRA2B, ATAD3A, FMC1, PPFIA4, ABCA17P, FBXL4, LOC145783, PODNL1, ZNF425,
MCRIP1, LASP1, H2AC11, MIR4435-2, COLGALT2, C4orf33, LSM5, ROCK2, WDR44, RNF13, ACVRL1, DNTT, GOPC, RBM26-AS1, C5orf15, RYBP, C5orf63, DMRTC2, PRKAA1, TJAP1, NEFH, CROCC, CARS2, FASTKD2, TBC1D13,
ELOA, LGALS8-AS1, CTCFL, FAM161B, IKBIP, AP1AR, DNAAF10, HTRA2, BTBD10, PFKP, MIR1206, SEM1, PIK3CB, CCDC137, RMDN3, CUX1, LOC100506801, ITPRIP, CABLES2, TMEM164, ANP32E, SUCNR1, MRPL39, NIPSNAP2, GMNN,
HSPB1, MPZL2, TTC39A, CIMIP4, NEU3, FNDC3B, ADPRS, STXBP4, ALKBH8, BLCAP, METTL1, ZNF697, TSPYL3, DDX59, PTAR1, ASAP3, TANGO6, NUP153, RNASEH2A, SMC2, PTGR2, MCM9, UBL4A, LRWD1, CLOCK,
TATDN1, SGTB, CCDC24, MAD2L1BP, WNT3, NUDT4, AQP3, PCDHGB6, SNORD114-11, HPS6, ANAPC1, ERAL1, SGCA, HES3, USP11, SEPTIN12, MIR611, DLST, SUSD1, SEPTIN11, GALNTL6, CAP1, CDK20, MIR3160-2, EXOSC5,
LOC100270746, BAGE3, LOC344967, LOC389705, GCHFR, OR4D5, PTGR3, MIR4322, EIF6, SPDEF, TXLNG, ARL9, COPS3, NSDHL, C8orf76, ALKBH4, LRP2BP, STAU2, ATP6V0A1, MYT1, ZNF570, CREB1, ANKRD30BL, PRPF40B, CDAN1,
MRPL52, PROX2, MED26, A4GNT, AAK1, MIR3190, RITA1, CLCN7, BTRC, OPA1, PDHX, GRAMD1C, SLC25A37, LRRCC1, CDC50A, HSPD1, ITGB1BP1, FOXD2, USP2, ARID4B, ACSM3, MOB1B, BCAT2, C12orf71, COPA,
LOC253044, KTN1-AS1, AMPH, MTMR9, DGAT2, ZNF274, SNRPD1, INO80, IREB2, VPS35L, MFN1, SLC25A53, H4C1, PRKRA, COP1, LGMN, BIN3, ARL13A, ACAD9, ZNF35, HEXA-AS1, ZNF304, ATP2B4, H2AC8, ANKMY2,
BSG, CEP55, ARPIN, SMARCD1, H2AC1, TMEM109, NUSAP1, ZNF280D, PIGB, PNOC, NDUFB11, RBBP5, KLHL32, RAC3, MIR181A2HG, AAAS, SPATA25, ELP2, GANC, CAMK2G, SLC26A6, PNPLA8, TRIM6, SLC29A2, SATB2,
B4GALT1, ABCC4, PPP1R37, SH2B1, DAGLB, UQCC2, TOR1A, KDSR, RPL26L1, RNPC3, LARP1B, MIR663B, UPF2, BCKDHB, FASTKD3, SLC13A2, IQCE, UBE2F, RER1, IRF2BP1, GFPT2, ZFP91-CNTF, LOC102723545, HNRNPA1P10, ABRAXAS2,
CCDC82, TMEM134, KLRA1P, DNPH1, DLX2, METAP1, SEMA4B, CDK5, ZNF813, TYK2, TLCD4-RWDD3, YIPF3, MRPL40, FCRLB, ZNF44, GP9, MAT2B, DCANP1, C2orf69, PRMT6, SUMF1, ZNF790, NLGN2, HLA-DMB, USP10,
TSC1, ZNF589, NASP, BTNL10P, OSBPL8, HNRNPH3, CPEB1, CCDC146, TSPAN14, MECR, POLR3B, ARPC5, CENPK, CENPI, TMEM187, POP5, AGO3, PPP1R10, LRBA, ITPRIPL1, FFAR1, ANAPC16, RINL, CD14, PSMB1,
CNTD1, SCMH1, FAU, NR1I2, PRDX6, LSS, SMIM8, NOXA1, RAB12, PRELID3B, AKAP8L, TMEM183BP, CHRNA9, ATP1B2, RNF214, C1orf50, PANK3, C11orf71, MACO1, C1orf226, STRA8, PIGX, ZBTB46, C6orf52, IQGAP2,
DLAT, H2BC18, TMEM259, IGSF10, STAB1, EZH2, RASGEF1C, PPP1R12B, SFT2D2, METTL9, PSMG4, MIR1538, NPEPL1, MIR632, EXOSC4, MIOS, ANKRD7, PPBP, CD244, CDIP1, ETFDH, DCUN1D4, ZNF121, TESMIN, ABHD16A,
LYN, FCGR1A, MPHOSPH6, ARL1, NEK9, MIR548B, SQLE, DCTD, CCDC126, LRRC8A, GPKOW, LRP5, ARL6IP5, ANAPC4, TRPC4AP, MZT2B, PTBP3, CHD8, EPN1, PIM2, PGS1, MISO1, PSMD11, TMEM190, RAB3GAP2,
PCED1B, MIR130B, DDX24, HDLBP, PKD2L2, STEAP3, OTUD6B, TRIP13, TMEM47, TNRC6B, NT5DC2, MIR3128, PPA1, TSEN54, NUDT7, COX17, SOX12, SLC20A1, ZNRF1, ACP4, COX7A2, TMUB1, RPH3A, CD207, NUBP2,
MCUB, PCIF1, GRPEL1, ZMIZ1, SLC25A45, ASB6, EIF2D, SPRYD4, THOC5, NICN1, C9orf85, NT5DC1, SUPT6H, RAB14, ST20-AS1, SHKBP1, MRPS15, TIMM50, ZNF248, TSLIG3B, INSIG1, CPSF3, ARFGEF2, GATB, CAV1,
COPS6, LRFN4, PRMT1, ECI1, RSPO4, BAIAP3, TBCC, TTI2, WBP4, CORO7, MYBPHL, MAML2, ZNF37A, MICAL2, CEP135, CRK, HAUS2, VWF, LRRC32, TMEM165, GALNT1, RABIF, NPC1, ZNF595, PILRB,
SNORD73A, GSTO1, LOC440117, NBN, PTGIR, YWHAZ, RNF224, HDDC3, PHF21B, ARIH1, ZNF681, PODN, PPP3CA-DT, GCSAM, ADRA1B, CAMK2D, GMCL1, PHLDA2, ITPR3, MATN4, BLOC1S5-TXNDC5, FURIN, ARRDC5, SLK, PTPN23,
FAF1, CDK2, IRX5, LRRC39, ATP6V1G1, CYP26A1, MSN, ZNF706, CACNA1I, NRDE2, FAM219B, MIR3160-1, STXBP2, HK2, GDF9, FAM76A, MCM8, MIR4741, OR52K2, TLE3, SFT2D1, SACK1F, LINC01547, TUSC3, NMNAT2,
PPP1R3D, ACOX1, ZC3HAV1, CCDC18, POLR2B, HSPBAP1, USP15, EML3, C1orf210, HSPG2, UTS2, SCFD1, GOLM2, ZNF696, ANTKMT, OR52A5, SIAE, CCDC66, LOC100507557, RAD51B, DYNC1LI1, GNS, ECD, KRTAP4-8, TENT4B,
CDC25A, PLEKHG5, MIS18BP1, ADRB2, HIC1, TMEM45A, EDC4, VPS13D, PPID, AMIGO2, SLC38A9, COX7A1, DMXL1, RPS6KB1, IDS, SUGP1, INMT, C9orf163, CELA1, C19orf38, TERF1, GNAS-AS1, DGKE, FERRY3, RBM33,
ABCG2, C5orf22, TMEM183A, BRI3BP, CDC34, MIR144, RASGRP2, DLG2, THAP7, STAT6, PLPPR2, GATA1, NTAQ1, ATG9B, CREBBP, CENPT, EIF4EBP2, PEX7, SYPL1, TPX2, RASSF1, LRRC46, PFKL, METTL14, SERBP1,
UGCG, CCNE2, PTPRE, GPD1, TGFB1, PMS2P1, FLII, THAP9, GALE, TIGAR, LOC100130417, ZDHHC7, EGLN2, CNDP2, MGST1, LIPT2, PSMF1, ACSM1, UBE2G1, ZBTB25, PRKD3, MAP10, P4HTM, DOK3, PLEKHF1,
CHEK2, ZFAT, NUDT5, TRAK1, KPNA1, NOL10, OPRL1, UAP1, ZNF441, PRMT9, POLA1, C19orf73, RSBN1L, TPPP2, MLYCD, SLC25A44, KLHL20, SFXN3, PCBP1-AS1, MYCBP2, ZXDC, CMAS, LOC100506207, PDE9A, MAGEL2,
TMX3, TRUB2, ERN1, ADI1, RAB8B, LRP1, CCNT1, TRMT1, ZNF24, CBR4, WIPF2, ALYREF, HSPA1L, PLEKHG3, SRSF2, THOC6, INKA2, RABGGTA, GRWD1, ZNF569, WASH2P, TOMM34, VTRNA1-2, SART3, PSPC1,
HELZ2, MID1, CCNH, CREBRF, VPS9D1, ATP5PD, SPMIP6, RECQL4, ANKRD26, PLAC8L1, ZNF544, MRPL23, DMTF1, XRCC1, GPATCH11, TARBP2, GATA6, APBA3, C2orf66, CTDSPL2, NLGN3, RSL1D1, MIR550A1, ZNF263, NGDN,
HAPLN2, CDK17, PFN1, TOM1L1, PSME1, CKS1B, ZMYND11, RNF138, ABCD3, PSMD1, PKHD1L1, UBA52, WASF1, NUP188, ANKRD13A, PSAP, NKRF, KBTBD8, MYLK3, ARF5, ADGRE3, DUSP3, SLC5A10, FAM89B, FAM133B,
MEF2D, GEMIN5, ARHGEF25, SC5D, FSCN1, PROSER2, CDK2AP2, GTF2H2, NPY1R, PHYKPL, C2orf80, NANOS2, PTPRS, MARS2, OSBP, CEP120, EIF2B1, FXYD5, NDUFV3, ZNF668, SLC8B1, TMOD1, BSN-DT, PYCR2, HMOX2,
ARHGAP19, PRSS37, EFCAB13, P3H1, ACTR3, BDNF-AS, POLD4, NCOA3, NUDT19, PUS7L, ERCC6L2-AS1, SRPX, WDR83, CILK1, YWHAB, LIMD2, ZNF283, AQP1, FAM3C, MIR3684, RBPMS2, RINT1, BTBD19, LOC100130691, IFT57,
NAPG, AMD1, COX5A, KLRC4, PLIN2, ERMARD, GGA1, PSMC3IP, TP53I13, RSAD2, SLC30A10, KDM1B, PDHB, CSAD, STK38, HMGN2, KDM7A, ZNF32, CIAO2A, PPP2R5D, SCNM1, EIPR1, RNF121, DNAAF6, SLC25A38,
EDN1, RAB33B, BAZ1B, APOE, NOB1, STX18, LARP1, NPTN, MINDY1, TNFRSF21, VPS26A, ZBTB20, CATSPER2, ABCG4, NEMP2, MS4A6A, KLF16, H2AC21, PMEL, STAG1, CACNB4, CD82, CDC45, FAH, CCDC9,
MIR574, DEPDC5, HSD11B1L, HNRNPD, MON1A, ZNF669, CLUH, ATP5MG, MIR760, MIR4461, CD2BP2, DEFB124, MIR942, CSTF1, UBE2J1, TEX44, PSMA2, AP3M1, FBXO7, TNIK, LOC100506469, RAB6A, CDCA8, MLST8, MAN2C1,
ATP2C1, PGLS, NOL9, IPO4, ABCF3, TKT, PTGES2, QSOX1, IGHMBP2, LPIN1, SCAP, RAB4B, CSF2RB, HEATR9, GADD45A, ENC1, PLA2G4A, LOC374443, MSH3, ASB1, POLR2L, MIR4756, PYROXD1, AP2B1, AFMID,
RAPH1, ZBTB3, TOGARAM1, MDM4, SLC23A1, TNFAIP3, SLC29A3, SRRM2, RBBP6, OAF, ZNF436, DCAF13, SLC6A8, DARS1, KAT6A, XPO7, VTN, METAP1D, TFAM, FBXO24, PNPLA6, GDPD1, UHRF1, TIA1, FAM3A,
MDK, MLKL, SLC39A2, ABHD12, RPL9, KAT8, XRCC6, FAM8A1, CEP19, NDUFA6, RBP5, TMBIM6, GNL3L, ASB13, COX6A1, CDC42EP1, HARBI1, TIFA, PIGL, DPAGT1, STARD9, LHFPL1, CDKN1B, PITPNA, ZBTB10,
MRPS34, UTP11, TFPI, CKS2, SERINC1, NES, MUTYH, WDR6, PCM1, GRIPAP1, ZNF460, UNC79, TCEANC, RAB21, TICRR, PRSS8, RAB22A, KRR1, SCYL3, LINC00028, VPS28, LMNA, TBR1, CEMIP2, EEF2,
PI16, DERL2, RBM4, G2E3, NCAPG2, CRELD2, PRKD2, ZCCHC17, MAK, MRPS2, BZW1, HPF1, FOXH1, CTDSP2, SPAG7, PRPF31, PMPCA, BDP1, MGST3, MACROD1, PCDHB13, LOC90784, EED, ARL6IP1, TTC9C,
PMM1, ZMYND8, MCF2L, RAB19, IDH3A, RDM1, RNFT1, HAVCR2, MPC1, SLC40A1, TINF2, MPP2, KLHDC1, SCRIB, CBS, FAM13B, GEMIN6, NTNG1, MTRFR, YAF2, CRYBB2P1, BIRC6, TACO1, NDUFAF4, PARP3,
KDM8, TMCO6, NARS2, CHST2, SMIM19, ACTR10, BRK1, MIR4698, PHKG2, MSI2, HLTF, ASB16-AS1, ASCC3, MOV10, ACO2, RBMX2, SLC12A7, RXFP4, ENKUR, UFM1, RERE, ZNF93, FLJ13224, HDAC4, PCMT1,
UCP3, MTCH2, UBE2F-SCLY, RBM4B, CTNNBIP1, RETREG3, ISOC2, PYDC1, CHCHD2, VTI1A, HACD1, PDXP, MPPED2, CREBL2, FKBP15, EEF1G, ZSCAN30, ABCC13, SLC6A3, SPMIP8, CD2AP, C3orf38, ZNF318, MIR3922, ZCCHC8,
GOT2, RETSAT, CCDC150, GLO1, SLC39A13, ZNF275, RPS6KA4, SGK2, NCOA6, RPL27, RBM26, MAPK13, MIR658, VPS37D, DRAXIN, NDUFAF8, WDR3, HCAR2, REEP4, GPX4, CHN1, ARMH3, RAD17, ALOX12, JMJD6,
KLK1, SMG7, EPN2, EBNA1BP2, SLEAR, DNAJC27-AS1, MTMR10, REEP3, SERTAD2, KLC1, SETX, GSN, YARS2, MCM6, TRAP1, ZCCHC2, EFHC2, TIPIN, CUL7, SLC2A4, LOC284837, CPSF1, KDM4A, SF3A1, RPL41,
HSPA2, PAK2, MDGA1, ILKAP, PNPT1, MIR876, MIR4679-1, SQSTM1, TMED1, ERRFI1, RBCK1, ZNF787, POLR3K, BLOC1S2, ZSCAN5A, UBE2Z, MTR, RASD1, SNF8, LUM, SEPTIN7P2, ZBTB37, VRK1, TOMM20, CLEC4M,
CATSPER2P1, LAS1L, COX8A, CHST14, NARS1, ACTR2, TCEANC2, KCNAB3, ASB7, ODC1, AIMP2, VBP1, IRF6, ITGAL, FAM120A, WNK4, ZNF175, MST1R, TSLIG3A, BORCS7, ZDHHC5, TIMM10B, CPSF7, TGFB2, ATG13,
PLIN3, AARSD1, CHRD, BRPF1, BRAF, RBM8A, TRIM29, ZNF43, IGFBP4, SNAI1, SLC27A4, SIVA1, PUF60, MAPK1, BGLAP, ACAP1, GRTP1, ZMPSTE24, LAMB2, STK16, TMEFF1, SLC12A6, CCDC167, KRTAP10-5, FRS2,
GYPA, ZC3H15, RAB43, GORASP2, H3C12, TXNDC9, CTNNB1, OSGIN1, FXN, MYL6B, GNB2, SLC25A21, LOC100129518, SPATA19, CCT4, MMD, MIR3939, SESN1, RPPH1, PDLIM2, PLS1, SFTPB, ZNF316, PHACTR4, NIPSNAP3B,
RBMS2, SLC41A2, MIR451B, DCAF7, CPLANE2, SPATA9, KICS2, DENND1B, OTUD4, PRSS44P, RPL35, PWP2, LRRC58, THY1, TLE2, MIR516A2, MIR4289, OR7A5, OPRD1, BMAL1, MFSD12, TMUB2, NUP98, TMEM86B, ENO3,
RAB27A, MIR557, OCLN, TSEN34, FAHD2A, SPTSSA, LPAL2, SPOPL, PHF12, DNAAF4, ABHD15, MCM3AP-AS1, RAD51AP1, MTMR14, ZNF138, KANK3, HMGB2, CMC1, ALDH9A1, CCDC142, PC, MIR4736, GPX1, DAP, MUC13,
KIAA0319L, QRICH1, LRRC40, TAX1BP3, FBXW4P1, SMCHD1, TRAF4, PKIG, GDPD3, LOC100507634, PRR14, MAPT, CAB39, ACTN4, MAJIN, RTCA, TASOR, MON1B, TFR2, H2BC1, ZBTB5, AQR, PPP3CB, NEK4, THPO,
SCG3, GCLM, TBX19, NOPCHAP1, FDXR, TMEM14B, KLHL24, ACAT2, TATDN3, LMOD1, RNU6ATAC, FLVCR1-DT, CUTA, THEM6, SS18, CEPT1, MIR22HG, PARD6B, ADISSP, GTPBP1, ATRIP, FAABTP, UCK2, PKNOX1, ACAA1,
UGP2, NARF, AKT2, CCPG1, CILP, TMEM167B, NRIP3, CALN1, CRIP1, SENP7, MPZL3, RAB36, GEMIN7, CSF2RBP1, ZNF410, CEP104, DSG2, IRGM, LYST, ANP32B, ECH1, FOSL1, LOC391322, CNOT9, CDIPT,
HGD, SNRPD2, ZNF566, DTWD1, RNF113A, CCDC63, SIPA1, RILPL2, MLXIP, HADH, MRPL53, CES1, TOR3A, CHST3, SPINK4, DPH1, LOC283335, TLCD1, DENND3, ODR4, ZNF335, STAM2, API5, SLC34A3, CTCF,
PCLAF, MIR570, TM4SF19-DYNLT2B, KRT77, EMP1, ACYP1, OR11G2, ARHGAP5-AS1, NAE1, EIF3A, ELP5, FZD1, DNAI4, UBAC1, SAP25, CHCHD3, NPHP3-ACAD11, FBXO28, SAR1B, SUPT20H, RNF115, MIR4442, KRTAP12-1, CYB561, NR2F1,
CNIH4, MPND, PI4KB, MRPL2, RPP25, LPIN3, PPP2R3C, WDR4, ALAD, DHX36, CBLIF, INPP4A, FUT8, RPL36, TMEM14C, HOXB4, DESI2, CNTF, H2BC6, RAE1, ALKBH1, BAIAP2, SDCBP, ZDHHC14, FOLR2,
SERPINB11, FBXO8, FAM162B, ATP1B3, BOP1, URB2, FOXN2, FAIM, POPDC1, TRPC1, FRG1BP, NXT2, TCTA, ZYG11A, MPZL1, ARPIN-AP3S2, ADSL, SSR3, SPAG4, CDKN2AIP, IL20RA, EVA1B, GNA13, LOC81691, USP39,
CIAPIN1, TAF11, LIN54, KRT19, GMIP, AVL9, COPS5, SNAP29, PSMB3, RAF1, SLC7A6OS, RNF5P1, HDHD5-AS1, IL22RA2, CARS1, SOS2, BLVRB, SRPK1, TMEM44, TAF10, MYLIP, C7, BOLA3-DT, SNRNP70, YTHDF1,
NOP10, ADGRB3, ENDOG, PYDC2, C16orf86, CENPC, PINX1, FASTK, KARS1, NEFM, MUSK, APOO, GOLGA4, TLE4, ACIN1, LOC284865, TSPAN5, SUN1, ACAD8, FASTKD5, TTC27, STAT2, NR2C2, REL, SLTM,
PCSK1, PHPT1, XRCC5, EBPL, MMP28, RAB18, CAMLG, JUN, RPSA2, OSBPL7, FEN1, HSPB6, SNORA60, ACKR1, HSPE1-MOB4, C21orf91, SLC43A3, WAPL, SMYD1, XPO5, SDAD1, ZNF384, ZFAND1, LOC643770, TMEM126B,
GVINP1, MRPS18A, FAM114A2, TOR1AIP1, LCP1, DCAF11, BACH2, UEVLD, ELK3, POLR3D, DAO, MKNK1, AP1G1, SLC1A5, CHMP3, ST7-OT3, TRAM1, RBX1, KIF16B, FLJ44635, MEG8, VDAC3, BRWD1, KLHL26, RBFA,
FCER1A, NCAM2, CCDC12, ITCH, WARS2, SEC23IP, UBE2D2, PRKAR1B, FMR1, MGA, NKAP, ATRN, SNHG6, TMX4, MSH6, SLC22A8, PGA5, ATP11A, NAP1L4, H4C6, TMEM9, KIAA1958, LRRC47, IGDCC4, HEATR6,
MC5R, RNU5D-1, TIAL1, SKIL, PNP, DSC2, MPLKIP, SRSF9, BRCA2, TONSL, SSPN, SLX9, HADHB, SGSH, TSR2, DIP2B, SDHA, RAVER1, TGFBR3L, AVP, APOBEC3B, BIRC3, ZNF202, ZFYVE28, LTBR,
DNAJC19, MYOT, HEATR5A, CAT, TOB2, RNF166, SRP68, GPR15, MIA2, AKAP9, RBPMS, TAF3, DDI2, IGF2BP3, ZEB2, CPT1A, QPCTL, PCP2, ZNF92, RPLP0, TIMM29, LOC153684, ANKLE1, PF4, CCDC169,
PRDX5, EOGT, ARMC1, MVK, MDH1, ANKRD9, B4GALT3, TMEM273, CYREN, KCTD7, HESX1, DCUN1D3, AXIN2, SLC37A4, GGA3, XGY2, LYRM4, SGIP1, RD3, LOC728739, RAD52, DRG1, ANKRD50, DUSP6, TNFRSF11A,
GNB1, MED13L, HMGN5, GLCCI1, MIR301B, FMO1, GUCA2A, SLC1A1, FAM13A, CCDC85B, CD226, LOC652276, TIMMDC1, DERL1, ZNF235, RUFY2, MAPK3, ENPP3, UPP1, TRIP12, STING1, FLNC, HCST, EIF3I, PSMD13,
KIAA1191, NRG1, SRD5A3, MYO19, RPL28, HARS1, PMAIP1, PHGR1, GDI2, METTL8, MRPL24, MIR4521, STUM, ZDHHC18, ZDHHC4, MLF2, CXCR4, ANXA11, CRYBA4, CDA, BHLHE40, CFAP57, LRTOMT, RIBC1, AMZ2P1,
NSFL1C, CD93, STK17A, XKR7, FHIP2A, DPY30, PJVK, SLC9B2, PRELID2, C19orf25, MIR200C, RANBP10, GRM6, MTFP1, LMLN, RBM41, PCTP, CYP21A2, SSMEM1, TREML1, EXOC3L4, KBTBD2, PIGU, SYNGAP1, TTC23L,
TXNL4A, COX6B1, C1QBP, NR2C2AP, BCAS2, TRAPPC6A, C19orf47, ZC3H18, NDUFB9, SMAD6, RHOBTB2, PM20D2, ARK2N, VPS29, PPP2R5B, PPP1R14A, CLEC6A, PPP2CA, IFIT3, TALDO1, SLC45A2, ITPR1, CMIP, PHF6, RPS7,
SDC4P, HNRNPUL1, CCT8L1P, ZBTB41, PCNT, TPMT, PRIM1, ZNF652, JAM3, PROCR, ATP5MF, GTF3C1, CRISP3, MST1P2, H4C3, ABCA11P, PTPN12, BTNL2, CARF, ACSM4, CNIH2, CPSF6, ZBTB40, LUC7L3, HSD17B14,
CHAF1A, WDR62, DHX30, PTMS, ETF1, NDUFAF3, ABCC10, NRM, MIR1234, IL17B, SNPH, SH3BGRL2, PWP1, DYNLL2, DLG5, H2BC13, CLEC9A, SIN3A, TYW5, TRIM6-TRIM34, ORAI3, TMEM203, FABP1, ZNF277, ZNF678,
EFCAB11, BTBD7, NAA35, AHCYL1, PPDPF, ABCC5, WTAP, GTF2E2, SPATC1L, CARM1, CTPS2, RPL35A, MORN1, MTHFD2, SH2D1A, P4HB, MTDH, BCL10, NHEJ1, CDK11A, RPP30, DECR2, TM6SF2, GGH, IVNS1ABP,
SELENOO, LMTK3, TIPARP, PCSK9, TPD52L1, BPTF, POLG2, MIR215, RANBP9, MAGOHB, UQCRH, ARRDC4, MIMS1, SCGB1A1, THAP11, IRGQ, CACYBP, ZNF670, THOC2, DEFB1, XG, MAPK4, BLVRA, USP20, BAZ1A,
ST3GAL5, ZZZ3, MAP1B, SKIC3, DHRS2, ZRANB3, HMGB1, HNRNPU, NEURL1B, DCTN3, GGA2, MIR449A, PPM1D, ZNF546, PTPN2, SOHLH2, MTO1, PEX16, TEDC1, PRR12, ZCCHC24, F2RL3, PLAAT5, SNORA71D, AP3S1,
POP1, CD33, ATP13A1, ZNF429, TSSC4, LOC100289495, ZDHHC8BP, FLNB, SAPCD1, LOC100131564, SERPINF2, OR6P1, TRIM56, BRICD5, OTUD5, NKAPP1, C11ORF48, ERLIN2, LDLR, TEX9, RSPH14, LOC100506368, TEKT4P2, MEMO1, GADD45GIP1,
FHIP1B, SERPINB10, NUDCD3, TRMT10A, WDR36, MIR626, SACK1C, ATP5IF1, DBT, MBLAC1, ARHGEF39, CEP57L1, CLDN6, HEBP2, PRMT5, FASTKD1, KCNRG, CENPH, CRTC2, KLHL8, PAN3-AS1, POLR2A, PSME3, TMEM79, SNX10,
DCP1A, PCSK7, AGR2, OTULIN, ADAMTS3, RGL2, IFT122, SIRT4, TMEM212, BET1L, SLCO4A1, UBR4, NSD3, FBXL19, CD22, CALHM5, GINM1, ABHD3, ZNF782, ZNF770, GTPBP10, ANXA6, AKIRIN2, ADIPOR2, KATNIP,
VSTM5, LOC100132356, APEH, ZBTB49, KHNYN, SEMA4F, KLHL15, RIOK3, MAGI3, BSN, PSMA6, PFKM, NDUFAF1, TMEM87B, PTPN11, ITM2A, LTB4R2, TNKS, PTCD2, ATP6V1H, MTRF1L, EFTUD2, C22orf46P, TUFT1, SNX24,
AAR2, EIF4A3, OARD1, KIFC1, C6orf62, KRT10-AS1, ANAPC5, PAPOLG, UXT, GFM2, HSPB2-C11orf52, RNF34, HUS1, HSPA14, PIGY, ACBD6, MIR4276, GTF3C5, ADGRF4, TRPM7, MIR451A, CCDC39, PCYT2, TMEM198B, PLEKHM2,
IFT27, IRAK1BP1, ZNF708, MIR4678, ZNF394, POGK, HDAC11, FANCI, UBR2, LAMTOR1, SNRPE, NAGA, POMK, STRN, FBXO4, H6PD, LAMP1, SNORD46, LINC00339, ANTXR1, IFT46, ABHD4, SNORD93, DCLRE1A, GMEB2
